# Golgi cisterna

Organism: Homo sapiens
Source: miEAA, miRPathDB GO Cellular component mature

microRNAs (6):
hsa-miR-550a-3-5p, hsa-miR-30a-5p, hsa-miR-33b-3p, hsa-miR-550a-5p, hsa-miR-1271-3p, hsa-miR-152-3p
